Organism: Homo sapiens
Source: ChEA3 tissue library, hematopoietic
Content: genes co-expressed with the factor in samples of this tissue

Co-expressed genes (300):
RP11-119F7.6, TRAPPC2P4, KRTAP4-5, RP11-321E2.11, OR5D2P, RP11-589C21.2, RPS29P13, AC005539.2, CYCSP41, RP11-701B6.1, AKAP8P1, RP3-497J21.1, FABP12, OR10AE3P, RP11-686D22.2, CDC42EP3, CH17-125A10.1, TBC1D2B, CXADRP1, CDK11B, TTC21B, RP11-170N16.2, OR5J2, RP11-163O19.10, PLAC9,
MTND4P20, MRPS35P3, GCHFR, GSG1L2, CPO, RP11-528A4.3, TCEA1P1, RP11-419L20.2, OR5J7P, AC010412.1, AC022405.1, RP11-325K19.6, RP11-294C11.7, RSAD1, RP11-349G13.1, BTG4, IL17REL, RCVRN, NOTCH2, FAR1, DPRXP5, GAPDHP26, RAB43, BTF3P15, GLRXP1,
RP11-395G17.1, RP11-507M3.1, OTOG, PAX7, FADS2B, RPL30P12, NOD2, LINC02881, AC073869.2, RHBDF2, HYAL6P, NBPF12, KRT3, CTB-113I20.1, FAM162B, RP11-455B2.9, MYH2, SERPINB9, YES1, TADA2B, OR4K5, RPL32P3, AC012671.2, NUDT19P5, SNF8,
SCNM1, PCDHB17P, AC004987.9, DAND5, RP11-736K12.1, HNRNPA1P69, RPS23P6, AACSP1, NPM1P2, PANX2, P2RX6, FOXN4, GLDCP1, GAPDHP24, AKT2, TMSB4XP2, MGAT4EP, TAF9BP2, WDR87, CTD-2309H9.4, HADHAP1, TRBV7-3, LONRF2P2, RP11-96C23.12, SPHKAP,
ENPP7P7, NECAB2, CLN3, IMPG1, ALG11, RPS11P1, SLC24A4, RPL23AP76, B3GAT3P1, SNRNP27, CCM2L, RPSAP53, MTX1, PLEKHH1, SEC63, CHAMP1, NFXL1, CCDC85C, AC145141.1, HIP1, RP11-480I12.9, GAPDHP71, DDX43P2, RP11-435I10.5, MYD88,
CDC42SE1, BCL2L15, RXRA, VGLL4, FAM153CP, MMP13, GSG1, PMCHL2, THAP2, SPPL2A, APOBR, RP1-73A14.1, RP11-498M14.1, RCC2P1, NCBP3, ACTR1A, TLR12P, CEP295, SULT6B1, AC131263.1, CARS2, RP11-486E2.1, CCDC140, SLC35E2A, GAPDHP68,
CCDC178, RP11-483G21.3, RP11-557C9.1, RAD51AP2, TMEM78, ATP5MC1P7, TXK, MYCBPAP, CPVL, INSC, ZNF267, CTC-484M2.1, OVOL3, HACD4, PDLIM3, OR7E26P, DOT1L, SLC25A41, GPATCH8, SRP54, SMLR1, PNPLA3, TP53INP2, MIDN, COPS9,
CTB-179I1.1, TUBGCP2, SUMO3, PLEKHG2, ABCG5, IL17RA, NOC2LP2, LRRC15, TSSC4, GFOD3P, FEM1AP2, EPN1, LILRA6, RP11-435I10.4, ZNF800, BMP1, SDHAF4, MKNK2, NCOR2, DNAJA3, RP5-1189B24.1, SLC52A1, EIF3B, POFUT4, LY6G5C,
HTR7P1, EHD1, KCTD21, SLC1A6, RP1-229K20.5, C5AR2, PLCXD3, ADAM33, PDSS1P1, RNF157, FCF1, CALHM1, STK32A, NCMAP, CNTNAP1, ARHGAP4, SERTAD2, WNT7B, ANKRD34C, ERVV-1, MMP25, RP11-1394O16.1, FMNL1, LST1, KIAA0513,
STARD8, CAPS, DPH1, BRD4, OR4G2P, FGF13, CTD-2651B20.4, SPG21, NTRK3, FOSL2, SLC12A9, TFEB, ZYX, MAN2B1, TIMP2, ATP6V0C, RDH5, RIOK2, RETN, ABCC3, CTSA, DMWD, CIMIP6, RARA, DLK2,
SH3BP2, AJUBA, HMGB3P11, RRP12, RP11-399F4.1, SLC36A4, CAMK1D, SLC25A11, CCDC88B, LIN7B, RPSAP11, GAS7, MOB3B, ABCC12, RP11-359H3.1, RNF141, NMUR1, PCDH19, DNM1P34, CPT1C, RP6-127F18.2, PLA2G2C, C4orf36, DNAI4, RELL1,
MAPT, TTLL3, ANKLE2, DUSP1, JUNB, RPL23AP93, RP11-307A17.2, SHH, PCDHB1, HM190170.1, TCF25, LRRK2, AP003068.18, TRIM53BP, RP11-428G5.7, DACT3, ATP11A, SPI1, GTF2IP1, HACE1, ZNF793, GRINA, ZFP36, RP11-822E23.6, PLEKHM1P1

Transcription factor: MNT (MAX network transcriptional repressor)
